Gene set: SOX2
Species: Homo sapiens
Database: Harmonizome dataset JASPAR Predicted Transcription Factor Targets
Description: SRY (sex determining region Y)-box 2. This intronless gene encodes a member of the SRY-related HMG-box (SOX) family of transcription factors involved in the regulation of embryonic development and in the determination of cell fate. The product of this gene is required for stem-cell maintenance in the central nervous system, and also regulates gene expression in the stomach. Mutations in this gene have been associated with optic nerve hypoplasia and with syndromic microphthalmia, a severe form of structural eye malformation. This gene lies within an intron of another gene called SOX2 overlapping transcript (SOX2OT). [provided by RefSeq, Jul 2008] (NCBI Entrez Gene Database, 6657)
Link: http://www.ncbi.nlm.nih.gov/gene/6657
Set type: transcription factor
Association: target gene-transcription factor associations predicted using known transcription factor binding site motifs
Measurement: association by computational motif search

Genes (5):
ATP6V0A2, CCL28, PRSS35, SPTLC1, VAMP7
